# positive regulation of nervous system development (GO:0051962)

Organism: Caenorhabditis elegans
Source: WormEnrichr library GO Biological Process AutoRIF
Set type: genes linked to the term through PubMed papers that mention both

Genes (20):
ced-3 ced-4 ced-9 daf-16 daf-2 egl-44 egl-46 ehs-1 ins-1 ins-18 itsn-1 lin-14 lin-32 mec-3 myo-3 pah-1 rsy-1 sem-4 unc-33 unc-86
